lateral prostate bud
Mus musculus, Alliance of Genome Resources curated wild-type expression

Identifier: EMAPA:36145
Parent terms: part of prostate bud
Child terms with annotated genes: epithelium of lateral prostate bud (4)
Aspect: anatomical structure

Genes expressed here (3):
- Edar (ectodysplasin-A receptor): (TS25, RNA in situ) PMID:22898663; (TS26, RNA in situ) PMID:22898663
- Nkx3-1 (NK3 homeobox 1): (TS26, RNA in situ) PMID:23087175; (TS26, RNA in situ) PMID:22898663; 3 more
- Wnt10b (WNT family member 10B): (TS25, RNA in situ) PMID:21936019; (TS25, RNA in situ) PMID:22898663; 2 more

Further genes annotated to more specific terms (2):
Ar, Cdh1
